congenital disorder of glycosylation type IIj
Homo sapiens, Alliance of Genome Resources disease annotations

A congenital disorder of glycosylation type II that has material basis in an autosomal recessive mutation of the COG4 gene on chromosome 16q22.1.

Identifier: DOID:0070262
Synonyms: carbohydrate deficient glycoprotein syndrome type IIj; CDG2J; CDG IIj; CDGIIj; CDG syndrome type IIj; COG4-CDG
Parent terms: is a congenital disorder of glycosylation type II; is a autosomal recessive disease
Evidence codes: IAGP association of genotype and phenotype; IEA electronic annotation

Associated genes (2):
- COG4 (component of oligomeric golgi complex 4): implicated, IAGP
- CTNS (cystinosin, lysosomal cystine transporter): implicated via orthology, IEA based on ERS1 (Sce)
